Pointed chin
Homo sapiens, Human Phenotype Ontology gene annotations

A marked tapering of the lower face to the chin.

Identifier: HP:0000307
Synonyms: Pointed mention region; Pointy chin; Small pointed chin; Witch's chin
Parent terms: is a Abnormality of the chin

Genes with this phenotype in their diseases (150):
- ABL1 (ABL proto-oncogene 1, non-receptor tyrosine kinase): congenital heart defects and skeletal malformations syndrome (OMIM:617602)
- ACTB (actin beta): Baraitser-Winter syndrome 1 (OMIM:243310); ACTB-associated syndromic thrombocytopenia (OMIM:620475, 1/6); Baraitser-Winter cerebrofrontofacial syndrome (ORPHA:2995, very frequent)
- ACTG1 (actin gamma 1): Baraitser-winter syndrome 2 (OMIM:614583); Baraitser-Winter cerebrofrontofacial syndrome (ORPHA:2995, very frequent)
- ANKRD11 (ankyrin repeat domain 11): 16q24.3 microdeletion syndrome (ORPHA:261250, frequent); KBG syndrome (OMIM:148050, 2/7)
- AP4E1 (adaptor related protein complex 4 subunit epsilon 1): hereditary spastic paraplegia 51 (OMIM:613744)
- ASCC3 (activating signal cointegrator 1 complex subunit 3): intellectual developmental disorder, autosomal recessive 81 (OMIM:620700, 1/11)
- ATP6V1E1 (ATPase H+ transporting V1 subunit E1): autosomal recessive cutis laxa type 2C (OMIM:617402, 4/4)
- BAZ1B (bromodomain adjacent to zinc finger domain 1B): Williams syndrome (ORPHA:904, very frequent)
- BCR (BCR activator of RhoGEF and GTPase): Distal 22q11.2 microdeletion syndrome (ORPHA:261330, frequent)
- BICRA (BRD4 interacting chromatin remodeling complex associated protein): Coffin-Siris syndrome 12 (OMIM:619325, 1/12)
- BUD23 (BUD23 rRNA methyltransferase and ribosome maturation factor): Williams syndrome (ORPHA:904, very frequent)
- CAMTA1 (calmodulin binding transcription activator 1): Non-progressive cerebellar ataxia with intellectual disability (ORPHA:314647, frequent); cerebellar dysfunction with variable cognitive and behavioral abnormalities (OMIM:614756)
- CASZ1 (castor zinc finger 1): 1p36 deletion syndrome (ORPHA:1606, very frequent)
- CBFB (core-binding factor subunit beta): cleidocranial dysplasia 2 (OMIM:620099, 1/5)
- CCDC8 (coiled-coil domain containing 8 subunit of 3M complex): 3M syndrome (ORPHA:2616, frequent); 3M syndrome 3 (OMIM:614205, 4/6)
- CDH11 (cadherin 11): Elsahy-Waters syndrome (OMIM:211380, 1/1); Branchioskeletogenital syndrome (ORPHA:1299, very frequent)
- CDH2 (cadherin 2): agenesis of corpus callosum, cardiac, ocular, and genital syndrome (OMIM:618929, 2/9)
- CDK10 (cyclin dependent kinase 10): Al Kaissi syndrome (OMIM:617694, 2/9)
- CHAMP1 (chromosome alignment maintaining phosphoprotein 1): neurodevelopmental disorder with hypotonia, impaired language, and dysmorphic features (OMIM:616579, 3/5)
- CHD1 (chromodomain helicase DNA binding protein 1): Pilarowski-Bjornsson syndrome (OMIM:617682); Intellectual disability-autism-speech apraxia-craniofacial dysmorphism syndrome (ORPHA:529965, frequent)
- CHD8 (chromodomain helicase DNA binding protein 8): intellectual developmental disorder with autism and macrocephaly (OMIM:615032, 11/11)
- CHRNG (cholinergic receptor nicotinic gamma subunit): Autosomal recessive multiple pterygium syndrome (ORPHA:2990, frequent)
- CLCN4 (Cl-/H+ antiporter 4): CLCN4-related X-linked intellectual disability syndrome (ORPHA:485350, very rare)
- CLIP2 (CAP-Gly domain containing linker protein 2): Williams syndrome (ORPHA:904, very frequent)
- COL2A1 (collagen type II alpha 1 chain): Spondylometaphyseal dysplasia, 'corner fracture' type (ORPHA:93315, occasional)
- CRELD1 (CRELD disulfide isomerase 1): Jeffries-Lakhani neurodevelopmental syndrome (OMIM:620771, 2/18)
- CRKL (CRK like proto-oncogene, adaptor protein): Distal 22q11.2 microdeletion syndrome (ORPHA:261330, frequent)
- CTCF (CCCTC-binding factor): CTCF-related neurodevelopmental disorder (OMIM:615502, 1/46)
- CUL7 (cullin 7): 3M syndrome (ORPHA:2616, frequent); 3M syndrome 1 (OMIM:273750, 3/5)
- DHX37 (DEAH-box helicase 37): neurodevelopmental disorder with brain anomalies and with or without vertebral or cardiac anomalies (OMIM:618731, 1/5)
- DNAJC30 (DnaJ heat shock protein family (Hsp40) member C30): Williams syndrome (ORPHA:904, very frequent)
- DNM1L (dynamin 1L): encephalopathy, lethal, due to defective mitochondrial peroxisomal fission 1 (OMIM:614388, 1/2)
- DOCK3 (dedicator of cytokinesis 3): neurodevelopmental disorder with impaired intellectual development, hypotonia, and ataxia (OMIM:618292, 1/2)
- DOT1L (DOT1 like histone lysine methyltransferase): Nil-Deshwar neurodevelopmental syndrome (OMIM:621265, 1/9)
- EIF4H (eukaryotic translation initiation factor 4H): Williams syndrome (ORPHA:904, very frequent)
- ELFN1 (extracellular leucine rich repeat and fibronectin type III domain containing 1): Dursun-Ozgul neurodevelopmental syndrome (OMIM:621344, 2/2)
- ELN (elastin): Williams syndrome (ORPHA:904, very frequent)
- ERI1 (exoribonuclease 1): Hoxha-Aliu syndrome (OMIM:620662, 1/1)
- FBXO11 (F-box protein 11): intellectual developmental disorder with dysmorphic facies and behavioral abnormalities (OMIM:618089, 3/20)
- FEM1B (fem-1 homolog B): neurodevelopmental disorder with behavioral, ear, and skeletal abnormalities (OMIM:621263, 1/5)
- FGD1 (FYVE, RhoGEF and PH domain containing 1): Aarskog-Scott syndrome, X-linked (OMIM:305400, 2/2)
- FGF3 (fibroblast growth factor 3): Deafness with labyrinthine aplasia, microtia, and microdontia (ORPHA:90024, frequent)
- FKBP6 (FKBP prolyl isomerase family member 6 (inactive)): Williams syndrome (ORPHA:904, very frequent)
- FLNA (filamin A): frontometaphyseal dysplasia 1 (OMIM:305620)
- FN1 (fibronectin 1): Spondylometaphyseal dysplasia, 'corner fracture' type (ORPHA:93315, occasional)
- FRA10AC1 (FRA10A associated CGG repeat 1): neurodevelopmental disorder with growth retardation, dysmorphic facies, and corpus callosum abnormalities (OMIM:620113, 3/5)
- GABRD (gamma-aminobutyric acid type A receptor subunit delta): 1p36 deletion syndrome (ORPHA:1606, very frequent)
- GJA5 (gap junction protein alpha 5): chromosome 1q21.1 deletion syndrome (OMIM:612474, 1/21)
- GJA8 (gap junction protein alpha 8): chromosome 1q21.1 deletion syndrome (OMIM:612474, 1/21)
- GON4L (gon-4 like): Li-Takada-Miyake syndrome (OMIM:621212, 2/3)
- GTF2I (general transcription factor IIi): Williams syndrome (ORPHA:904, very frequent)
- GTF2IRD1 (GTF2I repeat domain containing 1): Williams syndrome (ORPHA:904, very frequent)
- GTF2IRD2 (GTF2I repeat domain containing 2): Williams syndrome (ORPHA:904, very frequent)
- HRAS (HRas proto-oncogene, GTPase): Costello syndrome (OMIM:218040)
- HS2ST1 (heparan sulfate 2-O-sulfotransferase 1): neurofacioskeletal syndrome with or without renal agenesis (OMIM:619194, 1/4)
- HSPG2 (heparan sulfate proteoglycan 2): 1p36 deletion syndrome (ORPHA:1606, very frequent)
- IFT140 (intraflagellar transport 140): Cranioectodermal dysplasia 5 (OMIM:621180, 1/1)
- INSR (insulin receptor): Donohue syndrome (ORPHA:508, occasional)
- JARID2 (jumonji and AT-rich interaction domain containing 2): developmental delay with variable intellectual disability and dysmorphic facies (OMIM:620098, 2/32)
- KAT6A (lysine acetyltransferase 6A): autosomal dominant intellectual disability-craniofacial anomalies-cardiac defects syndrome (OMIM:616268, 3/5)
- KCNAB2 (potassium voltage-gated channel subfamily A regulatory beta subunit 2): 1p36 deletion syndrome (ORPHA:1606, very frequent)
- KDM3B (lysine demethylase 3B): Diets-Jongmans syndrome (OMIM:618846, 12/17)
- KIF11 (kinesin family member 11): Microcephaly-chorioretinopathy-lymphedema syndrome (ORPHA:2526, occasional)
- KIFBP (kinesin family binding protein): Goldberg-Shprintzen megacolon syndrome (ORPHA:66629, occasional)
- LIMK1 (LIM domain kinase 1): Williams syndrome (ORPHA:904, very frequent)
- LMNB1 (lamin B1): microcephaly 26, primary, autosomal dominant (OMIM:619179, 1/6)
- LUZP1 (leucine zipper protein 1): 1p36 deletion syndrome (ORPHA:1606, very frequent)
- LZTR1 (leucine zipper like post translational regulator 1): Noonan syndrome 2 (OMIM:605275, 2/20)
- MADD (MAP kinase activating death domain): neurodevelopmental disorder with dysmorphic facies, impaired speech, and hypotonia (OMIM:619005, 1/9)
- MAN1B1 (mannosidase alpha class 1B member 1): MAN1B1-CDG (ORPHA:397941, occasional); Rafiq syndrome (OMIM:614202, 5/9)
- MAP3K7 (mitogen-activated protein kinase kinase kinase 7): frontometaphyseal dysplasia 2 (OMIM:617137)
- MAPK1 (mitogen-activated protein kinase 1): Distal 22q11.2 microdeletion syndrome (ORPHA:261330, frequent); Noonan syndrome 13 (OMIM:619087, 1/7)
- MED12L (mediator complex subunit 12L): Nizon-Isidor syndrome (OMIM:618872, 1/7)
- MEIS2 (Meis homeobox 2): Cleft palate-congenital heart defect-intellectual disability syndrome due to 15q14 microdeletion (ORPHA:261190, frequent)
- MESD (mesoderm development LRP chaperone): osteogenesis imperfecta, type 20 (OMIM:618644, 1/5)
- METTL27 (methyltransferase like 27): Williams syndrome (ORPHA:904, very frequent)
- MMP23B (matrix metallopeptidase 23B): 1p36 deletion syndrome (ORPHA:1606, very frequent)
- MRAS (muscle RAS oncogene homolog): Noonan syndrome 11 (OMIM:618499, 1/2)
- MYH3 (myosin heavy chain 3): Autosomal recessive multiple pterygium syndrome (ORPHA:2990, frequent)
- NAV3 (neuron navigator 3): neurodevelopmental disorder with poor or absent speech, dysmorphic facies, and behavioral abnormalities (OMIM:621182, 1/4)
- NCF1 (neutrophil cytosolic factor 1): Williams syndrome (ORPHA:904, very frequent)
- NFIX (nuclear factor I X): Malan overgrowth syndrome (ORPHA:420179, occasional)
- NGLY1 (N-glycanase 1): congenital disorder of deglycosylation 1 (OMIM:615273, 1/4)
- NOTCH2 (notch receptor 2): Alagille syndrome due to a NOTCH2 point mutation (OMIM:610205)
- NR2F1 (nuclear receptor subfamily 2 group F member 1): Bosch-Boonstra-Schaaf optic atrophy syndrome (OMIM:615722, 1/6)
- NSD1 (nuclear receptor binding SET domain protein 1): Sotos syndrome (OMIM:117550, 9/10)
- OBSL1 (obscurin like cytoskeletal adaptor 1): 3M syndrome (ORPHA:2616, frequent); 3M syndrome 2 (OMIM:612921, 8/9)
- OTUD5 (OTU deubiquitinase 5): multiple congenital anomalies-neurodevelopmental syndrome, X-linked (OMIM:301056, 1/9)
- PDCD6IP (programmed cell death 6 interacting protein): microcephaly 29, primary, autosomal recessive (OMIM:620047, 1/2)
- PDGFRB (platelet derived growth factor receptor beta): skeletal overgrowth-craniofacial dysmorphism-hyperelastic skin-white matter lesions syndrome (OMIM:616592, 1/2)
- PDPN (podoplanin): 1p36 deletion syndrome (ORPHA:1606, very frequent)
- PGM2L1 (phosphoglucomutase 2 like 1): neurodevelopmental disorder with hypotonia, dysmorphic facies, and skin abnormalities (OMIM:620191, 2/4)
- PIGB (phosphatidylinositol glycan anchor biosynthesis class B): developmental and epileptic encephalopathy, 80 (OMIM:618580)
- PIGU (phosphatidylinositol glycan anchor biosynthesis class U): glycosylphosphatidylinositol biosynthesis defect 21 (OMIM:618590, 1/5)
- PLK4 (polo like kinase 4): Autosomal recessive chorioretinopathy-microcephaly syndrome (ORPHA:2518, frequent)
- PLOD3 (procollagen-lysine,2-oxoglutarate 5-dioxygenase 3): bone fragility with contractures, arterial rupture, and deafness (OMIM:612394, 1/2)
- POC1A (POC1 centriolar protein A): short stature-onychodysplasia-facial dysmorphism-hypotrichosis syndrome (OMIM:614813)
- POGZ (pogo transposable element derived with ZNF domain): White-Sutton syndrome (ORPHA:468678, occasional); intellectual disability-microcephaly-strabismus-behavioral abnormalities syndrome (OMIM:616364, 14/20)
- POLR3A (RNA polymerase III subunit A): Wiedemann-Rautenstrauch syndrome (OMIM:264090, 3/3); Wiedemann-Rautenstrauch syndrome (ORPHA:3455, very frequent)
- PORCN (porcupine O-acyltransferase): focal dermal hypoplasia (OMIM:305600, 1/1); Focal dermal hypoplasia (ORPHA:2092, frequent)
- POU4F1 (POU class 4 homeobox 1): Non-progressive cerebellar ataxia with intellectual disability (ORPHA:314647, frequent)
- PPP2R5C (protein phosphatase 2 regulatory subunit B'gamma): Houge-Janssens syndrome 4 (OMIM:621185, 1/24)
- PRDM16 (PR/SET domain 16): 1p36 deletion syndrome (ORPHA:1606, very frequent)
- PRKCZ (protein kinase C zeta): 1p36 deletion syndrome (ORPHA:1606, very frequent)
- PRKG2 (protein kinase cGMP-dependent 2): acromesomelic dysplasia 4 (OMIM:619636, 1/2)
- PUM1 (pumilio RNA binding family member 1): neurodevelopmental disorder with motor abnormalities, seizures, and facial dysmorphism (OMIM:620719, 2/5)
- PUS7 (pseudouridine synthase 7): intellectual developmental disorder with abnormal behavior, microcephaly, and short stature (OMIM:618342, 1/3)
- RALA (RAS like proto-oncogene A): Hiatt-Neu-Cooper neurodevelopmental syndrome (OMIM:619311)
- RERE (arginine-glutamic acid dipeptide repeats): 1p36 deletion syndrome (ORPHA:1606, very frequent)
- RFC2 (replication factor C subunit 2): Williams syndrome (ORPHA:904, very frequent)
- RMRP (RNA component of mitochondrial RNA processing endoribonuclease): anauxetic dysplasia 1 (OMIM:607095, 1/2)
- SCUBE3 (signal peptide, CUB domain and EGF like domain containing 3): short stature, facial dysmorphism, and skeletal anomalies with or without cardiac anomalies 2 (OMIM:619184, 11/13)
- SEL1L (SEL1L adaptor subunit of SYVN1 ubiquitin ligase): neurodevelopmental disorder with hypotonia, poor growth, dysmorphic facies, and agammaglobulinemia (OMIM:621068, 3/4)
- SET (SET nuclear proto-oncogene): intellectual developmental disorder, autosomal dominant 58 (OMIM:618106, 1/5)
- SETBP1 (SET binding protein 1): intellectual developmental disorder, autosomal dominant 29 (OMIM:616078, 1/6)
- SETD2 (SET domain containing 2, histone lysine methyltransferase): autosomal dominant intellectual developmental disorder 70 (OMIM:620157, 1/3); Luscan-Lumish syndrome (OMIM:616831)
- SHANK3 (SH3 and multiple ankyrin repeat domains 3): Phelan-McDermid syndrome (OMIM:606232, 10/45)
- SIN3A (SIN3 transcription regulator family member A): chromosome 15q24 deletion syndrome (OMIM:613406, 7/11)
- SKI (SKI proto-oncogene): 1p36 deletion syndrome (ORPHA:1606, very frequent)
- SLC37A4 (solute carrier family 37 member 4): congenital disorder of glycosylation, type IIw (OMIM:619525, 1/1)
- SNX14 (sorting nexin 14): Intellectual disability-coarse face-macrocephaly-cerebellar hypotrophy syndrome (ORPHA:397709, occasional)
- SPEN (spen family transcriptional repressor): Radio-Tartaglia syndrome (OMIM:619312, 4/32); 1p36 deletion syndrome (ORPHA:1606, very frequent)
- SPOP (speckle type BTB/POZ protein): neurodevelopmental disorder with microcephaly and dysmorphic facies (OMIM:618828, 2/2); Nabais Sa-de Vries Syndrome, Type 2 (OMIM:618829, 2/5)
- SPOUT1 (SPOUT domain containing methyltransferase 1): neurodevelopmental disorder with poor growth, seizures, and brain abnormalities (OMIM:621154, 1/1)
- SPRED2 (sprouty related EVH1 domain containing 2): Noonan syndrome 14 (OMIM:619745, 1/4)
- SPTBN1 (spectrin beta, non-erythrocytic 1): developmental delay, impaired speech, and behavioral abnormalities (OMIM:619475, 1/29)
- STX1A (syntaxin 1A): Williams syndrome (ORPHA:904, very frequent)
- TAF1 (TATA-box binding protein associated factor 1): X-linked intellectual disability-global development delay-facial dysmorphism-sacral caudal remnant syndrome (ORPHA:480907, frequent); intellectual developmental disorder, X-linked, syndromic 33 (OMIM:300966, 7/11)
- TAFAZZIN (tafazzin, phospholipid-lysophospholipid transacylase): Barth syndrome (ORPHA:111, frequent); Barth syndrome (OMIM:302060, 1/1)
- TBC1D7 (TBC1 domain family member 7): macrocephaly/megalencephaly syndrome, autosomal recessive (OMIM:248000, 2/2); Isolated megalencephaly (ORPHA:2477, very frequent)
- TBL2 (transducin beta like 2): Williams syndrome (ORPHA:904, very frequent)
- THOC6 (THO complex subunit 6): THOC6-related developmental delay-microcephaly-facial dysmorphism syndrome (ORPHA:363444, occasional)
- TLK2 (tousled like kinase 2): intellectual developmental disorder, autosomal dominant 57 (OMIM:618050, 2/2)
- TM2D3 (TM2 domain containing 3): neurocardiorenal malformation syndrome (OMIM:621379, 1/1)
- TMEM270 (transmembrane protein 270): Williams syndrome (ORPHA:904, very frequent)
- TMEM94 (transmembrane protein 94): intellectual developmental disorder with cardiac defects and dysmorphic facies (OMIM:618316, 10/10)
- TRIP12 (thyroid hormone receptor interactor 12): Clark-Baraitser syndrome (OMIM:617752, 2/8)
- TTC5 (tetratricopeptide repeat domain 5): neurodevelopmental disorder with cerebral atrophy and variable facial dysmorphism (OMIM:619244, 1/8)
- TUBGCP4 (tubulin gamma complex component 4): Autosomal recessive chorioretinopathy-microcephaly syndrome (ORPHA:2518, frequent)
- TUBGCP6 (tubulin gamma complex component 6): Autosomal recessive chorioretinopathy-microcephaly syndrome (ORPHA:2518, frequent)
- UBE4B (ubiquitination factor E4B): 1p36 deletion syndrome (ORPHA:1606, very frequent)
- UGDH (UDP-glucose 6-dehydrogenase): developmental and epileptic encephalopathy, 84 (OMIM:618792, 2/30)
- VPS37D (VPS37D subunit of ESCRT-I): Williams syndrome (ORPHA:904, very frequent)
- WDR83OS (WD repeat domain 83 opposite strand): neurodevelopmental disorder with variable familial hypercholanemia (OMIM:621016, 2/14)
- YY1 (YY1 transcription factor): Gabriele-de Vries syndrome (ORPHA:506358, frequent); Gabriele de Vries syndrome (OMIM:617557, 4/10)
- ZEB2 (zinc finger E-box binding homeobox 2): Mowat-Wilson syndrome (OMIM:235730); Mowat-Wilson syndrome due to a ZEB2 point mutation (ORPHA:261552, frequent); Mowat-Wilson syndrome due to monosomy 2q22 (ORPHA:261537, frequent)
- ZFX (zinc finger protein X-linked): intellectual developmental disorder, X-linked, syndromic 37 (OMIM:301118, 7/18)
- ZNF148 (zinc finger protein 148): global developmental delay, absent or hypoplastic corpus callosum, and dysmorphic facies (OMIM:617260, 2/4)
- ZNF292 (zinc finger protein 292): intellectual developmental disorder, autosomal dominant 64 (OMIM:619188, 1/15)
- ZNF526 (zinc finger protein 526): Dentici-Novelli neurodevelopmental syndrome (OMIM:619877, 1/5)

Genes in whose patients this phenotype was looked for and not seen (1):
- SETD2 : Rabin-Pappas syndrome (OMIM:620155, 0/12)
